GO term: translation termination factor activity
Species: Aspergillus nidulans FGSC A4
Database: Gene Ontology annotations
Description: Functions in the termination of translation.
Identifier: GO:0008079
Parent terms: is a translation factor activity
Child terms with annotated genes: translation release factor activity (3)
Aspect: molecular function
Evidence codes: IEA electronic annotation

Genes annotated directly (1):
- ANIA_06651 (putative mRNA-nucleus export ATPase (Elf1)): enables, IEA

Further genes annotated to more specific terms (3):
- ANIA_02080 (translation termination factor GTPase eRF3)
- ANIA_08853 (translation termination factor snpA)
- ANIA_03462 (putative mitochondrial translation release factor (RF-1))
